# abnormality of skeletal physiology

Organism: Homo sapiens
Source: Harmonizome dataset HPO Gene-Disease Associations
Set type: phenotype
Association: gene-phenotype associations by mapping disease genes to disease phenotypes
Measurement: association by data aggregation

An abnormality of the function of the skeletal system. (Human Phenotype Ontology, HP_0011843)

Genes (333):
A2ML1, ABCC9, ACAN, ADAMTSL2, AGA, AGPAT2, AGXT, ALDH18A1, ALMS1, ALPL, ANKRD11, ANO5, ANOS1, ANTXR1, ANTXR2, ARID1B, ATL3, ATP7A, ATR, ATRX, B3GALT6, B3GAT3, BAZ1B, BLM, BLNK,
BMP4, BRAF, BSCL2, BTK, C4A, CA2, CANT1, CASR, CAV1, CBS, CCBE1, CCDC8, CCT5, CD79A, CD79B, CD96, CDC6, CDKN1C, CDT1, CEP57, CHD7, CHRNA1, CHRND, CHRNG, CHST3,
CLCN5, CLCN7, CLIP2, COL1A1, COL1A2, COL2A1, COMP, COX4I2, CREBBP, CRTAP, CTC1, CTNND2, CTNS, CTSK, CUL7, CYBA, CYBB, CYP11B1, CYP19A1, CYP27B1, CYP2R1, DKC1, DKK1, DLX3, DNMT1,
DUSP6, EFEMP2, EIF2AK3, ELN, ELP1, EVC, EVC2, EXT1, EXT2, EYA1, EZH2, FAM111A, FBLN5, FBN1, FEZF1, FGF17, FGF23, FGF8, FGFR1, FGFR2, FIG4, FKBP10, FLNA, FLNB, FLRT3,
FMR1, FOS, FZD4, GATA1, GBA1, GDF5, GH1, GHR, GHRHR, GJB2, GJB6, GK, GLE1, GLI3, GNAS, GNPTAB, GORAB, GPC3, GPC4, GPX4, GTF2I, GTF2IRD1, H19, HBB, HDAC8,
HESX1, HLA-B, HPGD, HRAS, HS6ST1, HSD11B1, HSD17B4, HSPG2, IDH1, IDH2, IFITM5, IFNGR1, IGF1, IGF1R, IGHM, IGLL1, IHH, IL10, IL12RB2, IL17RD, IL23R, INPPL1, INSR, KAT6B, KCNJ2,
KCNJ8, KCNQ1OT1, KISS1R, KMT2A, KRAS, LBR, LEMD3, LETM1, LHCGR, LHX4, LIFR, LIG4, LIMK1, LPIN2, LRP5, LRRC8A, MALT1, MBTPS2, MC2R, MECP2, MEFV, MKRN3, MMP13, MOGS, MPV17,
MT-ATP8, MT-CO1, MT-CO2, MT-CO3, MT-ND1, MT-ND4, MT-ND5, MT-ND6, MT-TF, MT-TH, MT-TL1, MT-TQ, MT-TS1, MT-TS2, MT-TW, MTAP, MVK, NBAS, NCF1, NCF2, NELFA, NEU1, NFIX, NGF, NHERF1,
NHP2, NIN, NIPBL, NME1, NOD2, NOP10, NOTCH2, NRAS, NSD1, NSD2, NSMF, NSUN2, NTRK1, OBSL1, OCRL, ORC1, ORC4, ORC6, P3H1, PAX1, PAX8, PCNT, PDE11A, PDE4D, PDE8B,
PEX1, PHEX, PHF6, PIGT, PIK3R1, PLOD2, PLOD3, POLE, PPIB, PRDM5, PRKAR1A, PRKRA, PROK2, PROKR2, PSMB8, PTCH1, PTDSS1, PTEN, PTH1R, PTPN11, PYCR1, RAD21, RAF1, RETREG1, RFC2,
RIT1, RMRP, RNU4ATAC, ROR2, RPS6KA3, RRM2B, RTEL1, RUNX2, SBDS, SC5D, SCARB2, SCARF2, SCN9A, SECISBP2, SEMA3A, SEMA5A, SERPINF1, SH3PXD2B, SHANK3, SHOC2, SIX6, SLC29A3, SLC34A1, SLC34A3, SLC35D1,
SLC4A1, SLC7A7, SLCO2A1, SMAD3, SMARCA2, SMC1A, SMC3, SMS, SNX10, SOS1, SOX10, SOX9, SPRY4, SPTLC1, SPTLC2, SQSTM1, SRCAP, STAT3, STAT4, TACR3, TBCE, TBL2, TCF3, TCIRG1, TERC,
TERT, TGFB1, THRA, THRB, TIMM8A, TINF2, TLR4, TNFRSF11A, TNFRSF11B, TNFSF11, TREM2, TREX1, TRH, TRIP11, TRPS1, TRPV4, TSHR, TYROBP, UBR1, UROS, USB1, VDR, VIPAS39, VPS33B, WDR11,
WNK1, WNT1, WNT3A, WNT5A, WRAP53, XYLT1, ZBTB16, ZNF469

Link: http://compbio.charite.de/hpoweb/showterm?id=HP:0011843
